negative regulation of cellular response to insulin stimulus (GO:1900077)
Danio rerio, FishEnrichr library GO Biological Process 2018

Set type: genes annotated to a Gene Ontology biological process

Genes (11):
- si:ch211-25d12
- cisha (cytokine inducible SH2 containing protein a)
- socs3a (suppressor of cytokine signaling 3a)
- socs2 (suppressor of cytokine signaling 2)
- tsc1a (TSC complex subunit 1a)
- inpp5kb (inositol polyphosphate-5-phosphatase Kb)
- cishb (cytokine inducible SH2 containing protein b)
- tsc1b (TSC complex subunit 1b)
- tsc2 (TSC complex subunit 2)
- inpp5ka (inositol polyphosphate-5-phosphatase Ka)
- socs1a (suppressor of cytokine signaling 1a)
